# mitochondrial RNA 5'-end processing

Organism: Saccharomyces cerevisiae S288C
Source: Gene Ontology annotations
Aspect: biological process
Evidence codes: IMP mutant phenotype

Any process involved in forming the mature 5' end of an RNA molecule transcribed from a mitochondrial genome; occurs in the mitochondrion.

Genes annotated directly (1):
- PET127 (Pet127p): involved in, IMP PMID:18086665; IMP PMID:9111353

Further genes annotated to more specific terms (5):
- GEP5 (Gep5p)
- PET130 (Pet130p)
- RPM2 (ribonuclease P)
- RRG1 (Rrg1p)
- RRG8 (Rrg8p)

Identifier: GO:0000964
Parent terms: is a mitochondrial RNA processing; is a RNA 5'-end processing
Child terms with annotated genes: mitochondrial tRNA 5'-end processing (5)
